central nervous system projection neuron axonogenesis
Homo sapiens, miEAA, miRPathDB GO Biological process mature

microRNAs (6):
- hsa-miR-17-5p
- hsa-miR-21-5p
- hsa-miR-519a-3p
- hsa-miR-519c-3p
- hsa-miR-624-3p
- hsa-miR-6810-3p
